Organism: Danio rerio
Source: Alliance of Genome Resources disease annotations
Evidence codes: IEA electronic annotation

Associated genes (42):
- adrb2a (adrenoceptor beta 2, surface a): implicated via orthology, IEA based on Adrb2 (Rno)
- adrb2b (adrenoceptor beta 2, surface b): implicated via orthology, IEA based on Adrb2 (Rno)
- casp3a (caspase 3, apoptosis-related cysteine peptidase a): marker via orthology, IEA based on CASP3 (Hsa)
- casp3b (caspase 3, apoptosis-related cysteine peptidase b): marker via orthology, IEA based on CASP3 (Hsa)
- ccl38.1 (chemokine (C-C motif) ligand 38, duplicate 1): marker via orthology, IEA based on CCL2 (Hsa)
- ccl38.6 (chemokine (C-C motif) ligand 38, duplicate 6): marker via orthology, IEA based on CCL2 (Hsa)
- cd28 (CD28 molecule): implicated via orthology, IEA based on Ctla4 (Rno)
- cd40lg (CD40 ligand): implicated via orthology, IEA based on Cd40lg (Rno)
- cxcr3.1 (C-X-C motif chemokine receptor 3, tandem duplicate 1): implicated via orthology, IEA based on Cxcr3 (Rno)
- cxcr3.3 (chemokine (C-X-C motif) receptor 3, tandem duplicate 3): implicated via orthology, IEA based on Cxcr3 (Rno)
- cyp11c1 (cytochrome P450, family 11, subfamily C, polypeptide 1): marker via orthology, IEA based on Cyp11b2 (Rno)
- gja1a (gap junction protein alpha 1a): marker via orthology, IEA based on GJA1 (Hsa)
- gja1b (gap junction protein alpha 1b): marker via orthology, IEA based on GJA1 (Hsa)
- hamp (hepcidin antimicrobial peptide): marker via orthology, IEA based on HAMP (Hsa)
- icam3 (intercellular adhesion molecule 3): marker via orthology, IEA based on ICAM1 (Hsa)
- il10 (interleukin 10): implicated via orthology, IEA based on Il10 (Rno)
- il17a/f1 (interleukin 17a/f1): implicated via orthology, IEA based on Il17a (Rno)
- il17a/f2 (interleukin 17a/f2): implicated via orthology, IEA based on Il17a (Rno)
- il17a/f3 (interleukin 17a/f3): implicated via orthology, IEA based on Il17a (Rno)
- im:7151449 (im:7151449): implicated via orthology, IEA based on CD55 (Hsa)
- itgb2 (integrin subunit beta 2): marker via orthology, IEA based on ITGB2 (Hsa)
- lcn15 (lipocalin 15): marker via orthology, IEA based on Lcn2 (Rno)
- mhc2d8.45b1 (major histocompatibility complex class II d8.45b1): implicated via orthology, IEA based on HLA-DQB1 (Hsa)
- mhc2dab (major histocompatibility complex class II DAB gene): implicated via orthology, IEA based on HLA-DQB1 (Hsa)
- mhc2dbb (major histocompatibility complex class II DBB gene): implicated via orthology, IEA based on HLA-DQB1 (Hsa)
- mhc2dcb (major histocompatibility complex class II DCB gene): implicated via orthology, IEA based on HLA-DQB1 (Hsa)
- mhc2dgb (major histocompatibility complex class II DGB gene): implicated via orthology, IEA based on HLA-DQB1 (Hsa)
- mif (macrophage migration inhibitory factor): implicated via orthology, IEA based on Mif (Rno)
- ppa1a (inorganic pyrophosphatase 1a): implicated via orthology, IEA based on PPA2 (Sce)
- ptgdsa (prostaglandin D2 synthase a): marker via orthology, IEA based on Lcn2 (Rno)
- ptgdsb.2 (prostaglandin D2 synthase b, tandem duplicate 2): marker via orthology, IEA based on Lcn2 (Rno)
- ptger4a (prostaglandin E receptor 4 (subtype EP4) a): implicated via orthology, IEA based on Ptger4 (Rno)
- rca2.1 (regulator of complement activation group 2 gene 1): implicated via orthology, IEA based on CD55 (Hsa)
- rca2.2 (regulator of complement activation group 2 gene 2): implicated via orthology, IEA based on CD55 (Hsa)
- si:ch73-217n20.1 (si:ch73-217n20.1): implicated via orthology, IEA based on CD55 (Hsa)
- spp1 (secreted phosphoprotein 1): implicated via orthology, IEA based on Spp1 (Rno)
- stat6 (signal transducer and activator of transcription 6, interleukin-4 induced): marker via orthology, IEA based on Stat6 (Rno)
- txna (thioredoxin a): marker via orthology, IEA based on TXN (Hsa)
- txnb (thioredoxin b): marker via orthology, IEA based on TXN (Hsa)
- vcam1a (vascular cell adhesion molecule 1a): marker via orthology, IEA based on VCAM1 (Hsa)
- vcam1b (vascular cell adhesion molecule 1b): marker via orthology, IEA based on VCAM1 (Hsa)
- zgc:153704 (zgc:153704): marker via orthology, IEA based on Lcn2 (Rno)

Further genes annotated to more specific terms (40):
- adam17a (ADAM metallopeptidase domain 17a)
- adam17b (ADAM metallopeptidase domain 17b)
- cav1 (caveolin 1)
- cav2 (caveolin 2)
- ccl35.2 (chemokine (C-C motif) ligand 35, duplicate 2)
- cd40 (CD40 molecule, TNF receptor superfamily member 5)
- egfra (epidermal growth factor receptor a (erythroblastic leukemia viral (v-erb-b) oncogene homolog, avian))
- egfrb (epidermal growth factor receptor b (erythroblastic leukemia viral (v-erb-b) oncogene homolog, avian))
- fgl2a (fibrinogen like 2a)
- foxp3a (forkhead box P3a)
- foxp3b (forkhead box P3b)
- gsna (gelsolin a)
- gsnb (gelsolin b)
- hmgb1a (high mobility group box 1a)
- hmgb1b (high mobility group box 1b)
- hspa5 (heat shock protein family A (Hsp70) member 5)
- il6 (interleukin 6 (interferon, beta 2))
- lectin (lectin)
- myh6 (myosin, heavy chain 6, cardiac muscle, alpha)
- myh7 (myosin heavy chain 7)
- pparg (peroxisome proliferator-activated receptor gamma)
- rorc (RAR-related orphan receptor C)
- rps6 (ribosomal protein S6)
- sele (selectin E)
- si:ch211-125e6.11 (si:ch211-125e6.11)
- si:ch211-125e6.12 (si:ch211-125e6.12)
- si:ch211-125e6.13 (si:ch211-125e6.13)
- si:ch211-125e6.14 (si:ch211-125e6.14)
- si:ch211-125e6.5 (si:ch211-125e6.5)
- si:ch73-208g10.1 (si:ch73-208g10.1)
- si:dkey-1h24.6 (si:dkey-1h24.6)
- si:dkey-241l7.2 (si:dkey-241l7.2)
- si:dkey-241l7.3 (si:dkey-241l7.3)
- si:dkey-241l7.4 (si:dkey-241l7.4)
- si:dkey-241l7.5 (si:dkey-241l7.5)
- si:dkey-241l7.6 (si:dkey-241l7.6)
- smyhc1 (slow myosin heavy chain 1)
- smyhc2 (slow myosin heavy chain 2)
- smyhc3 (slow myosin heavy chain 3)
- zgc:172053 (zgc:172053)

Disease: myocarditis
An extrinsic cardiomyopathy that is characterized as an inflammation of the heart muscle.
Identifier: DOID:820
Synonyms: Carditis; Myocardial Inflammation; Myocarditides
Parent terms: is a cardiomyopathy; is a extrinsic cardiomyopathy
Child terms with annotated genes: neonatal nephrocutaneous inflammatory syndrome (2); neonatal inflammatory skin and bowel disease 1 (2); autoimmune myocarditis (40); acute myocarditis (1); rheumatic myocarditis (6)
